negative regulation of neutrophil chemotaxis
Gallus gallus, Gene Ontology annotations

Any process that decreases the frequency, rate, or extent of neutrophil chemotaxis. Neutrophil chemotaxis is the directed movement of a neutrophil cell, the most numerous polymorphonuclear leukocyte found in the blood, in response to an external stimulus, usually an infection or wounding.

Identifier: GO:0090024
Parent terms: is a negative regulation of granulocyte chemotaxis; is a regulation of neutrophil chemotaxis; is a negative regulation of neutrophil migration
Regulates: negatively regulates neutrophil chemotaxis
Aspect: biological process
Evidence codes: IEA electronic annotation

Genes annotated directly (2):
- TNFAIP6 (TNF alpha induced protein 6): involved in, IEA
- SLIT2 (slit guidance ligand 2): involved in, IEA
